GO term: regulation of chondrocyte development
Species: Bos taurus
Database: Gene Ontology annotations
Description: Any process that modulates the rate, frequency, or extent of the process whose specific outcome is the progression of a chondrocyte over time, from its commitment to its mature state. Chondrocyte development does not include the steps involved in committing a chondroblast to a chondrocyte fate.
Identifier: GO:0061181
Parent terms: is a regulation of chondrocyte differentiation; is a regulation of cell development
Regulates: regulates chondrocyte development
Child terms with annotated genes: negative regulation of chondrocyte development (1); positive regulation of chondrocyte development (1); regulation of chondrocyte hypertrophy (1)
Aspect: biological process
Evidence codes: IEA electronic annotation

Genes annotated directly (2):
- RFLNB (refilin B): involved in, IEA
- RFLNA (refilin A): involved in, IEA

Further genes annotated to more specific terms (1):
- SMAD7 (SMAD family member 7)
